microRNA: mmu-miR-7013-5p
Species: Mus musculus
Database: DIANA-TarBase v9

Targets supported by HITS-CLIP (21):
Acadm, Adcy7, Dnajb5, Dock8, Epha4, Gata3, H2bc18, Hmgcr, Hycc2, Hyou1, Lars1, Maml3, Myo1c, Pfn1, Prnp, Rasgrp1, Rc3h2, Stx6, Syne3, Trip12, Usp9x
